Organism: Homo sapiens
Source: Harmonizome dataset HMDB Metabolites of Enzymes
Set type: metabolite
Association: protein-metabolite associations by manual literature curation
Measurement: association by literature curation

Genes (25):
ACLY, ACO1, ACO2, AKR1B1, ANG, APRT, BHMT, CLYBL, CNDP1, CPB1, CS, CTDSP1, GNMT, HS3ST3A1, IL4I1, ITPA, MDH2, MIF, PDE5A, RIMKLB, RNASE1, RNASE3, SLCO2B1, SRC, UCK2

Gene list: Citric acid
A tricarboxylic acid that is propane-1,2,3-tricarboxylic acid bearing a hydroxy substituent at position 2. It is an important metabolite in the pathway of all aerobic organisms. (Chemical Entities of Biological Interest Ontology, CHEBI_30769)
Link: http://www.hmdb.ca/metabolites/HMDB00094
